microRNA set: WBP5
Species: Homo sapiens
Database: miEAA, NPInter mature

microRNAs (53):
hsa-miR-105-3p, hsa-miR-1252-5p, hsa-miR-1277-3p, hsa-miR-143-3p, hsa-miR-154-3p, hsa-miR-15a-3p, hsa-miR-15b-3p, hsa-miR-16-1-3p, hsa-miR-194-5p, hsa-miR-195-3p, hsa-miR-196a-3p, hsa-miR-203a-3p, hsa-miR-214-3p, hsa-miR-218-1-3p, hsa-miR-300, hsa-miR-3074-3p, hsa-miR-30a-3p, hsa-miR-30b-3p, hsa-miR-30c-1-3p, hsa-miR-30d-3p, hsa-miR-30e-3p, hsa-miR-3134, hsa-miR-3138, hsa-miR-335-3p, hsa-miR-338-3p,
hsa-miR-361-3p, hsa-miR-373-3p, hsa-miR-381-3p, hsa-miR-411-3p, hsa-miR-421, hsa-miR-424-3p, hsa-miR-4311, hsa-miR-488-3p, hsa-miR-497-3p, hsa-miR-520d-3p, hsa-miR-524-3p, hsa-miR-539-5p, hsa-miR-548d-3p, hsa-miR-551b-3p, hsa-miR-552-3p, hsa-miR-558, hsa-miR-562, hsa-miR-577, hsa-miR-607, hsa-miR-616-3p, hsa-miR-633, hsa-miR-655-3p, hsa-miR-657, hsa-miR-761, hsa-miR-873-5p,
hsa-miR-885-3p, hsa-miR-889-3p, hsa-miR-936
